MESOV
Homo sapiens, Harmonizome dataset DepMap CRISPR Gene Dependency

Serous Ovarian Cancer cell line (Cancer Dependency Map)

Link: https://depmap.org/portal/cell_line/ACH-002486
Set type: cell line
Association: gene-cell line associations by sensitivity of cell line to gene knockdown
Measurement: relative cell proliferation

Genes (271):
ITGAD, ZSCAN5A, NAA80, USP31, BAIAP2L1, SMARCA2, DCSTAMP, POC1B, CHP2, EVA1A, OLAH, TMEM252, PNPLA5, XPC, SIRT3, CTNND1, DNAI2, CSMD2, PROKR1, EGLN2, EXTL1, SPOCD1, IL12RB1, ASAP2, SLC26A7,
NUP210, AARD, SDK1, SERPINA4, DRAM1, GTPBP3, CACNA2D2, TLE1, LLGL1, ATPAF1, PPP2R5E, CDH2, MYADM, TEDDM1, IL6R, SLC38A7, PCDHGA12, PAX8, KRT84, RHOBTB1, SHROOM3, CCDC25, RAPGEF4, COL1A1, DOCK7,
REM1, GPRC5C, GSTA4, ATRN, ASCC1, BEST2, CD300E, POTEM, PCDHA7, SNCA, GDF11, RFX2, GOT1, MAST2, ACY1, SMYD5, LRRC55, FAM162A, PGC, CARD10, SLC6A17, MYH2, LILRA4, TEX22, RADX,
LAIR2, AP1M1, ATP1A2, MOG, PRSS35, RPS6KA1, ADCYAP1R1, SPOCK2, BPNT1, KRT71, FBXO34, SNX27, STK11, COL9A1, IGF2, CPXCR1, PLG, HID1, DOC2A, ZNF682, TECR, PRDX1, MAN1A2, CHCHD7, FBXO17,
ATPAF2, ZNF282, OR2AP1, NUBPL, SCARB2, ADORA1, SLC35F1, AWAT1, RGS8, OR52K2, CLEC2L, GDF5, SEPTIN2, OR10H5, FANCC, OTOA, ADCY4, OR5D16, KIR3DL1, KRT34, FAM110D, TRIP4, QPCTL, CD93, CISH,
GRIN2A, OXSM, TMC3, RSU1, MCAT, RABEP2, PLD5, FGD2, SAMD4A, CIMAP2, GLUL, OR10H1, HNF1B, DET1, ATL3, TRIB1, MRPL22, MAP4, NDUFB5, SLC2A11, TCF7L1, PDK2, FLCN, LIG3, NSUN5,
PPP1R14D, AARSD1, KLF2, DCST2, DNAJC19, CAVIN2, MDH2, PLSCR2, TOMM34, FASTKD4, CLIC4, GRSF1, OVGP1, RASGEF1C, RNF25, ZSWIM8, SOCS3, POC1A, UNC45A, MRM3, NALF2, LYPLA1, OR6V1, EBAG9, CSRP2,
NDUFAF5, GRAMD1A, FHOD1, CERS2, BCAR1, GPD1L, SLC45A2, CNNM4, LRRC2, TRPM1, PDSS2, COMMD10, ZNF622, ASTL, ACACA, DPH6, CNTNAP3, CELA3A, TMEM108, PHACTR4, LGALS7, MAP2K7, CD300LB, ADHFE1, YBEY,
MGAT1, CPA5, GMFG, RGS3, CMYA5, DPH5, SSX7, ASPM, TEX2, CAMK4, PTPN1, DNAJC21, UPP1, CPNE6, ELMO2, VWA2, UBA7, SLC22A4, SEPTIN9, GALNT16, CDV3, DLG3, REXO2, PRKAB2, CBLIF,
PEX5L, PDE4A, CHRAC1, FAM222B, NCALD, KLHL38, EGLN1, PRDM8, ERCC6L, CACNA1S, NFYA, DNAJC22, ACTR1B, MRPL40, MGRN1, SREBF1, RTKN, PNLIP, CNTF, DEFB115, OR5K1, MICALL1, ARHGEF7, KCNA1, PCDHGA2,
GPRC5B, MYH7, AOC3, TYK2, INSC, CEP104, EFCAB5, FADS2, BSN, AKIP1, GPBP1L1, RTL9, PSG8, CRK, NME6, PAK2, MRPL54, HCN1, NDUFA10, TM2D1, DMRTC2
